microRNA set: Hypoxic-ischemic encephalopathy
Species: Homo sapiens
Database: miEAA, MNDR precursor

microRNAs (1):
hsa-mir-210
